Gene list: mrp4
Species: Homo sapiens
Database: Harmonizome dataset GeneRIF Biological Term Annotations
Set type: biological term
Association: gene-biological term associations from literature-supported statements describing functions of genes
Measurement: association by literature curation

Genes (17):
- ABCC4 (ATP binding cassette subfamily C member 4 (PEL blood group))
- AR (androgen receptor)
- ABCC2 (ATP binding cassette subfamily C member 2)
- SLC22A6 (solute carrier family 22 member 6)
- SNX27 (sorting nexin 27)
- TP53 (tumor protein p53)
- SLC22A8 (solute carrier family 22 member 8)
- ABCC1 (ATP binding cassette subfamily C member 1 (ABCC1 blood group))
- ABCG2 (ATP binding cassette subfamily G member 2 (JR blood group))
- AHR (aryl hydrocarbon receptor)
- ABCC5 (ATP binding cassette subfamily C member 5)
- SLCO2B1 (solute carrier organic anion transporter family member 2B1)
- ABCC3 (ATP binding cassette subfamily C member 3)
- NHERF1 (NHERF family PDZ scaffold protein 1)
- CYP1B1 (cytochrome P450 family 1 subfamily B member 1)
- NFE2L2 (NFE2 like bZIP transcription factor 2)
- CFTR (CF transmembrane conductance regulator)
